Gene set: 18395814-Table1b
Species: Homo sapiens
Database: Harmonizome dataset GeneSigDB Published Gene Signatures
Study: PMID:18395814
Link: http://genesigdb.org/genesigdb/signaturedetail.jsp?signatureId=18395814-Table1b
Set type: PubMedID
Association: gene-PubMedID associations by PubMedID of publication reporting gene signature
Measurement: association by data aggregation

Genes (44):
GMPR PLXNB1 VASP SLC6A12 MDH2 MBP DRG1 ALB STS CCNDBP1 PCBD1 CLK2 ANXA3 PLP1 PAFAH1B1 F10 G3BP2 LST1 SLC20A2 GGA1 SELENOP ARF1 REV3L NCOA6 GCDH
MRPL23 PTGDS FOLH1 ADH1C NUMA1 RAB1A GLS2 MATK CLU LCP2 NELFCD WSB2 GART DDX1 CAPZA2 GCN1 LAMA3 MON2 AKR1B10
